Disease: combined oxidative phosphorylation defect type 20
Species: Homo sapiens
Database: GenCC gene-disease validity submissions
Identifier: MONDO:0014397

Genes (1):
- VARS2 (valyl-tRNA synthetase 2, mitochondrial): moderate (autosomal recessive, Ambry Genetics); strong (autosomal recessive, Labcorp Genetics (formerly Invitae)) PMID:6257493 PMID:24827421; strong (autosomal recessive, PanelApp Australia) PMID:24827421 PMID:25058219; supportive (autosomal recessive, Orphanet) PMID:24827421 PMID:25058219
